regulation of trans-synaptic signaling by endocannabinoid, modulating synaptic transmission
Mus musculus, Gene Ontology annotations

Any process that modulates the frequency, rate or extent of trans-synaptic signaling by endocannabinoid, modulating synaptic transmission.

Identifier: GO:0150036
Parent terms: is a modulation of chemical synaptic transmission
Regulates: regulates trans-synaptic signaling by endocannabinoid, modulating synaptic transmission
Aspect: biological process
Evidence codes: EXP inferred from experiment; IDA direct assay; IEP expression pattern; IMP mutant phenotype

Genes annotated directly (4):
- Nrxn1 (neurexin I): involved in, IDA (occurs in neocortex) PMID:26213384; IMP (occurs in neocortex) PMID:26213384
- Faah (fatty acid amide hydrolase): involved in, EXP (occurs in glutamatergic synapse; occurs in hippocampal formation) PMID:30532004; IDA (occurs in glutamatergic synapse; occurs in hippocampal formation) PMID:30532004; IMP (occurs in glutamatergic synapse; occurs in hippocampal formation) PMID:30532004
- Pak1 (p21 (RAC1) activated kinase 1): involved in, EXP (occurs in GABA-ergic synapse; occurs in hippocampal formation) PMID:27296803; IDA (occurs in GABA-ergic synapse; occurs in hippocampal formation) PMID:27296803; IEP (occurs in GABA-ergic synapse; occurs in hippocampal formation) PMID:27296803; IMP (occurs in GABA-ergic synapse; occurs in hippocampal formation) PMID:27296803
- Cnrip1 (cannabinoid receptor interacting protein 1): involved in, EXP (occurs in hippocampal formation) PMID:25772509; IDA (occurs in hippocampal formation) PMID:25772509; IMP (occurs in hippocampal formation) PMID:25772509
